Organism: Homo sapiens
Source: ChEA3 tissue library, urinary
Content: genes co-expressed with the factor in samples of this tissue

Co-expressed genes (300):
ZNF283, ZNF570, ZNF568, ZNF268, CEP43, SLC35A3, SCAI, ZNF234, ARL17B, ZNF37BP, GK5, ZNF345, CSPG4P12, ZNF549, MTO1, ZNF225, ZNF529, MMS22L, ZNF765, CTD-2026D20.3, RP11-226E21.4, ZNF605, ZNF8, ZNF470, ZNF891,
AP4S1, CACNB4, ZFP14, ZNF829, ZNF519, N4BP2L2, PIAS2, ZNF566, BMS1P1, RRN3P1, ZNF26, ZNF780B, ZNF790, PROX2, ZNF264, MAPKAPK5, THAP6, CA5B, ZNF224, HELB, SFT2D2, ZNF674, USP8, DMAC2L, TMEM161B,
TMEM236, ZNF774, ZNF793, GTF2H2, MPV17L, DLEU1, PDE12, RP11-386I23.1, AFG2A, PUS7L, ZNF814, GPR82, SMG1P7, CLN5, GPALPP1, ZNF273, ORC4, ECT2L, ZNF506, RP11-111M22.2, SLC25A45, PIGL, C12orf76, SLC60A2, ZNF451,
MLANA, ZNF397, DNAL1, AGO3, LRCH3, ZNF714, RP11-551L14.4, SLC25A16, C2orf92, HNRNPA1P54, FRRS1L, THADA, OPRD1, KCNB1, XPNPEP3, MCM9, DNAJB7, TCEANC2, CTD-2554C21.2, RPAP2, RBM28, DNAJC24, ZNF382, HACE1, RP11-646I6.3,
ZBTB8B, CTD-2206N4.4, PTCD2, C6orf163, ZNF383, ANGEL2, RPS6KA5, ZNF621, LINS1, POLK, FAM227A, RSKR, ZNF557, ZNF169, LYRM7, ZNF548, RAD51D, LRIG2, S100PBP, CFAP107, NEK5, A1BG, ZNF490, EFCAB11, EP400P1,
GPATCH2L, TMEM67, ZNG1F, ZNF431, FBXO22, CCDC150, ZNF284, CTCFL, CROCCP3, ZNF567, OR7D2, ZNF100, UBE3D, NOPCHAP1, SSTR2, ZNF429, ZNF780A, TIMM23B, TAS2R4, ZNF675, ZNF788P, PAAF1, SHPRH, CFLAR, FAM221A,
GTF2IP7, MYCBPAP, VPS53, ASB18, CYP1A2, HYCC2, SUZ12P1, SOD2, CCDC144BP, STXBP4, WHAMMP3, KIAA1328, FAM151B, CENATAC, C2orf81, SCAND2P, ZNF70, ZNF483, METTL8, LINC02210, CASP16P, PCDHGA8, ZFP30, FBXO48, SLC26A8,
KIR3DX1, GLB1L3, RPAIN, CATSPERB, LRRTM4, RNF115, PXMP4, TRIM52, ZNF430, AC074141.3, SAG, SMIM8, ELMOD3, CCDC144CP, HINFP, RP11-169L17.3, MOGAT3, ZBTB25, TOR1AIP2, SMYD4, TAF8, ZNF200, INTS6, ABHD18, NUBPL,
SLC24A4, HAUS3, HERC2P9, PTBP2, NHLRC2, RP11-58E21.1, HERC4, SERPINA10, CRLF3, GALR1, MRNIP, TBC1D32, PSMG4, XRCC2, WTIP, ZNF230, ZCCHC8, C3orf62, AC004813.1, SAR1B, TM2D3, RP11-288K12.1, RP11-578F21.1, ZNF37A, ZNF19,
CATSPER2, ESR2, TPTE2P2, WHAMMP2, ZNF562, DELEC1, KPNA5, PDE11A, PCDHB1, PGBD4, ARL17A, FERRY3, INPP5B, POU5F2, RP11-849H4.2, ZNF726, RP1-217P22.2, ZNF619, GOSR1, SEPTIN7P2, BCAS4, RP11-586D19.1, ADGRD2, FAM204A, C5AR2,
CTD-3006G17.2, ZNG1A, SPP2, PLEKHD1, TCF23, SCLY, ZC3H14, AKAP5, SLC27A5, LRRD1, CNKSR3, NSUN4, ATP6V0A2, PCBD2, GTPBP10, ZNF207, C8orf34, NRDE2, KCTD19, FAM186A, GUSBP2, ZNF844, ZBTB37, MTPAP, REV3L,
LRP2BP, ZC3H8, CCDC66, RP11-307A17.2, ZNF587, CEP57L1, ABHD1, DDX50P1, RAD9B, ZNF347, SBF2, ZNF527, KCNA7, FAM106A, ZNF417, AC156455.2, CYB5R5, CTD-2521M24.4, DFFB, NPIPB4, OLA1P3, RP11-44F14.1, TAS2R43, RNFT2, FSD2

Transcription factor: ZNF546 (zinc finger protein 546)
